Organism: Danio rerio
Source: FishEnrichr library Anatomy GeneRIF Predicted zscore
Set type: genes predicted for the term from their co-expression with genes already linked to it

Genes (48):
alcamb boc cdh2 cdx4 col4a5 col4a6 cyp26c1 dbx1b dla dld dlx3b epha4a fbn3 fgf3 frem1b gbx2 gli1 gli2b greb1 her8a hes3 hoxb1a hoxd4a isl2a lama1
lamb1a meox1 msgn1 neurog1 nkx2.7 notch3 olig4 otx2a pax3b pou3f2b ptch2 rax sec31a six3b smarca4a smo sox2 tfap2a vangl2 wnt5b wnt8-2 yap1 znf503

Set: hindbrain neural plate
